# achromatopsia 4

Organism: Rattus norvegicus
Source: Alliance of Genome Resources disease annotations
Evidence codes: IEA electronic annotation

An achromatopsia that has material basis in homozygous or compound heterozygous mutation in the GNAT2 gene on chromosome 1p13.

Associated genes (1):
- Gnat2 (G protein subunit alpha transducin 2): implicated via orthology, IEA based on GNAT2 (Hsa), Gnat2 (Mmu)

Identifier: DOID:0110010
Synonyms: ACHM4; GNAT2-RELATED CONDITION; GNAT2-RELATED DISORDERS
Parent terms: is a achromatopsia; is a Hereditary Eye Diseases
